Organism: Homo sapiens
Source: Harmonizome dataset ChEA Transcription Factor Targets 2022
Set type: transcription factor
Association: target gene-transcription factor associations from low-throughput or high-throughput transcription factor functional studies
Measurement: association by data aggregation

Genes (167):
TFPI2 TMPRSS11E GRIK3 PCYT1A BCAT2 RAPGEFL1 SH2D2A NBPF8 FSIP1 GRIK4 F3 NDST1 TRIM55 SYT11 PIP TJP1 WIPI1 OSGIN1 SPPL2A AGR2 FUNDC1 SPTLC2 EPS15 CALM1 MPDZ
PARD6B GREB1 FOXN1 ESR2 PON1 BTBD9 HDAC11 FLT4 CA12 ENC1 NBPF15 SMARCE1 LONP2 REEP5 GAL3ST1 KRT19 ALDH3B2 NCOR2 DHCR24 PGS1 ITGA10 SOCS7 SCOC ZFP36L1 KRT18
MYOM2 ABCC11 SLC24A3 CCDC6 BCAS1 ZNF587 RGPD5 PGPEP1 ZNF529 SLC25A19 LNPEP SPINK7 WWP1 ABCD4 HOXC10 IGSF3 VPS37C NBPF20 LRRC49 PHACTR1 MAPT GPC6 TMEM45B MTDH GALNT17
LGALS8 NT5C2 SLC9A8 MB NBPF3 RALGPS2 FHL2 ZDHHC16 EBAG9 TPM3 MAX CEACAM3 MRFAP1 ITPR1 CUEDC1 ATP10A TLE1 CCR6 CYP2A7 IER3 TMEM121 GPR65 HIPK1 LNX2 NEIL2
NBPF1 MYOG SEMA3C CRKL RYR3 SLC29A1 HOXB3 E2F3 PTP4A2 SERPINB8 FGD6 ANXA6 DLG5 STARD13 ESR1 PRKAB2 NBPF14 CASP7 CBFA2T3 CYP2B6 ZNF341 CCDC57 TMEM87A RHOH GTF3C4
MS4A4A YTHDC1 CCDC125 TRIM72 LMAN2L SLC16A6 ZBTB37 NBN IRX5 ARFGEF1 TUBB8 MAPKAP1 CD55 RERG SCGB3A1 MLPH KRT23 SLC25A36 SERPINA1 FKBP4 TRERF1 PDE2A LMCD1 FREM2 THSD4
MAP6D1 DHX35 ZNF552 PDCD10 DSTN TNK2 ANKRD30B ARL3 LIMS1 MED4 VEPH1 MDM2 NBPF10 WDR26 ACSL1 FRAT2 RGS7

Gene list: ESR1-20079471-T-47D-HUMAN
Study: PMID:20079471
